Organism: Homo sapiens
Source: Harmonizome dataset GeneRIF Biological Term Annotations
Set type: biological term
Association: gene-biological term associations from literature-supported statements describing functions of genes
Measurement: association by literature curation

Genes (9):
- SCN5A (sodium voltage-gated channel alpha subunit 5)
- GABRB3 (gamma-aminobutyric acid type A receptor subunit beta3)
- PTGS2 (prostaglandin-endoperoxide synthase 2)
- NOS3 (nitric oxide synthase 3)
- CHRNB2 (cholinergic receptor nicotinic beta 2 subunit)
- GABRA1 (gamma-aminobutyric acid type A receptor subunit alpha1)
- GABRG2 (gamma-aminobutyric acid type A receptor subunit gamma2)
- CHRNA4 (cholinergic receptor nicotinic alpha 4 subunit)
- GLRA1 (glycine receptor alpha 1)

Gene set: anesthetic
